negative regulation of Notch signaling pathway
Macaca mulatta, Gene Ontology annotations

Any process that stops, prevents, or reduces the frequency, rate or extent of the Notch signaling pathway.

Identifier: GO:0045746
Synonyms: down regulation of Notch signaling pathway; down-regulation of Notch signaling pathway; downregulation of Notch signaling pathway; negative regulation of N signaling pathway; negative regulation of N signalling pathway; negative regulation of Notch signalling pathway
Parent terms: is a regulation of Notch signaling pathway; is a negative regulation of signal transduction
Regulates: negatively regulates Notch signaling pathway
Aspect: biological process
Evidence codes: IBA biological aspect of ancestor; IEA electronic annotation

Genes annotated directly (5):
- HIF1AN (hypoxia inducible factor 1 subunit alpha inhibitor): involved in, IEA; IBA
- DLL1 (delta like canonical Notch ligand 1): involved in, IBA
- DLL3 (delta like canonical Notch ligand 3): involved in, IBA
- RITA1 (RBPJ interacting and tubulin associated 1): involved in, IEA; IBA
- BEND6 (BEN domain containing 6): involved in, IEA; IBA

Genes annotated directly: involved in, IEA (14):
NEURL1, CHAC1, HEY1, CCNC, MMP14, DLK2, CDK3, TSPAN15, CBFA2T2, ARRDC1, HEY2, LFNG, GDPD5, ZBTB7A

Genes annotated directly: involved in, IBA; IEA (5):
- ARRB1 (arrestin beta 1)
- DLL4 (delta like canonical Notch ligand 4)
- NRARP (NOTCH regulated ankyrin repeat protein)
- DLK1 (delta like non-canonical Notch ligand 1)
- TCIM (transcriptional and immune response regulator)
